Organism: Homo sapiens
Source: Gene Ontology annotations
Aspect: biological process
Evidence codes: IBA biological aspect of ancestor; IEA electronic annotation; IMP mutant phenotype; ISS sequence or structural similarity; TAS traceable author statement

Genes annotated directly (5):
- FCER1A (Fc epsilon receptor Ia): involved in, IEA
- FCER1G (Fc epsilon receptor Ig): involved in, IMP PMID:16735691; IBA
- FCER2 (Fc epsilon receptor II): involved in, IEA
- FER (FER tyrosine kinase): involved in, ISS; IBA; IEA
- LILRA4 (leukocyte immunoglobulin like receptor A4): involved in, IMP PMID:16735691

Genes annotated directly: involved in, TAS (11):
LYN, MAP3K7, MAP2K4, BTK, MAP3K1, TRAF6, SYK, PRKCQ, MAP2K7, IKBKB, SOS1

Genes annotated directly: involved in, TAS; IEA (8):
- MAPK10 (mitogen-activated protein kinase 10)
- MAPK8 (mitogen-activated protein kinase 8)
- MAPK9 (mitogen-activated protein kinase 9)
- PLCG1 (phospholipase C gamma 1)
- PLCG2 (phospholipase C gamma 2)
- VAV1 (vav guanine nucleotide exchange factor 1)
- VAV2 (vav guanine nucleotide exchange factor 2)
- VAV3 (vav guanine nucleotide exchange factor 3)

Further genes annotated to more specific terms (1):
NR4A3

GO term: Fc-epsilon receptor signaling pathway
The series of molecular signals initiated by the binding of the Fc portion of immunoglobulin E (IgE) to an Fc-epsilon receptor on the surface of a target cell, and ending with the regulation of a downstream cellular process, e.g. transcription. The Fc portion of an immunoglobulin is its C-terminal constant region.
Identifier: GO:0038095
Synonyms: Fc-epsilon receptor signalling pathway
Parent terms: is a Fc receptor signaling pathway
Child terms with annotated genes: positive regulation of mast cell activation by Fc-epsilon receptor signaling pathway (1)
